Organism: Danio rerio
Source: Gene Ontology annotations
Aspect: biological process
Evidence codes: IMP mutant phenotype

Genes annotated directly (1):
- kcnh2a (potassium voltage-gated channel subfamily H member 2a): acts upstream of or within, IMP PMID:34061172

Further genes annotated to more specific terms (1):
- fhl2b (four and a half LIM domains 2b)

GO term: negative regulation of calcineurin-mediated signaling
Any process that stops, prevents or reduces the frequency, rate or extent of calcineurin-mediated signaling.
Identifier: GO:0106057
Parent terms: is a negative regulation of calcium-mediated signaling; is a regulation of calcineurin-mediated signaling
Regulates: negatively regulates calcineurin-mediated signaling
Child terms with annotated genes: negative regulation of calcineurin-NFAT signaling cascade (1)
